Organism: Homo sapiens
Source: DrugCentral

Targets (23):
- CHRM5 (cholinergic receptor muscarinic 5): pKi 6.264; gpcr
- SLC6A4 (solute carrier family 6 member 4): pKi 6.237; transporter
- HTR1A (5-hydroxytryptamine receptor 1A): pKi 6.208; gpcr
- SIGMAR1 (sigma receptor chaperone 1): pKi 7.77; membrane receptor
- HRH4 (histamine receptor H4): pKi 6.849; gpcr
- CHRM1 (cholinergic receptor muscarinic 1): pKi 6.218; gpcr
- SCN1A (sodium voltage-gated channel alpha subunit 1): pIC50 6.36; ion channel
- ADRA1D (adrenoceptor alpha 1D): pKi 6.242; gpcr
- CHRM4 (cholinergic receptor muscarinic 4): pKi 6.292; gpcr
- CHRM3 (cholinergic receptor muscarinic 3): pKi 6.79; gpcr
- HRH1 (histamine receptor H1): pKi 8.064; gpcr
- HTR2B (5-hydroxytryptamine receptor 2B): pKi 6.333; gpcr
- SLC6A3 (solute carrier family 6 member 3): pKi 5.885; transporter
- ADRA2A (adrenoceptor alpha 2A): pKi 6.777; gpcr
- SLC6A2 (solute carrier family 6 member 2): pKi 5.552; transporter
- ADRA2B (adrenoceptor alpha 2B): pKi 5.99; gpcr
- DRD3 (dopamine receptor D3): pKi 7.066; gpcr
- SCN3A (sodium voltage-gated channel alpha subunit 3): pIC50 6.36; ion channel
- OPRM1 (opioid receptor mu 1): pKi 6.035; gpcr
- SCN2A (sodium voltage-gated channel alpha subunit 2): pIC50 6.36; ion channel
- DRD2 (dopamine receptor D2): pKi 6.587; gpcr
- ADRA2C (adrenoceptor alpha 2C): pKi 7.022; gpcr
- HTR2A (5-hydroxytryptamine receptor 2A): pKi 6.987; gpcr

Compound: cinnarizine
